Relations of Homo sapiens BIN3-IT1 in MSigDB transcription factor motif sets, through Pathway Commons

BIN3-IT1 has its expression controlled by FOXA1; FOXF2; FOXO4; HNF1A; LEF1; MEIS1; NF1; SOX5; TAL1; TCF3; TCF4; TFCP2; ZEB1.